Phenotype: abnormal adrenal gland physiology
Species: Mus musculus
Database: Mouse Genome Informatics, Mammalian Phenotype annotations of single-gene genotypes
Description: any functional anomaly of the suprarenal gland, including the ability to produce and secrete hormones
Identifier: MP:0002909
Synonyms: abnormal adrenal gland function
Parent terms: is a abnormal endocrine gland physiology
Child terms with annotated genes: abnormal adrenal gland secretion (21)

Genes whose perturbation gives this phenotype (9):
- Cadps (Ca2+-dependent secretion activator): Cadps<tm1Bros>/Cadps<tm1Bros> PMID:15820695
- Chga (chromogranin A): Chga<tm1Skmt>/Chga<tm1Skmt> PMID:16007257
- Clcn2 (chloride channel, voltage-sensitive 2): Clcn2<em1Uis>/Clcn2<+> PMID:31727896
- Cyp11a1 (cytochrome P450, family 11, subfamily a, polypeptide 1): Cyp11a1<tm2Bcc>/Cyp11a1<tm2Bcc> PMID:18174359
- Drd5 (dopamine receptor D5): Drd5<tm1Sib>/Drd5<tm1Sib> PMID:12486173
- Scarb1 (scavenger receptor class B, member 1): Scarb1<tm1Kri>/Scarb1<tm1Kri> PMID:9356497; Scarb1<tm1Kri>/Scarb1<+> PMID:9356497
- Slc17a9 (solute carrier family 17, member 9): Slc17a9<tm1Nomu>/Slc17a9<tm1Nomu> PMID:25331291
- Syt1 (synaptotagmin I): Syt1<tm1Sud>/Syt1<tm1Sud> PMID:21451027
- Wnt4 (WNT family member 4): Wnt4<tm1Amc>/Wnt4<tm1Amc> PMID:12399432

Further genes annotated to more specific terms (19):
- Ly6e (lymphocyte antigen 6 family member E)
- Anxa1 (annexin A1)
- Egln3 (egl-9 family hypoxia-inducible factor 3)
- Apoe (apolipoprotein E)
- Slc23a2 (solute carrier family 23 (nucleobase transporters), member 2)
- Vav2 (vav guanine nucleotide exchange factor 2)
- Chgb (chromogranin B)
- Tfap2a (transcription factor AP-2, alpha)
- Drd2 (dopamine receptor D2)
- Lep (leptin)
- Snapin (SNAP-associated protein)
- Foxa1 (forkhead box A1)
- Itsn1 (intersectin 1 (SH3 domain protein 1A))
- Lrrk2 (leucine-rich repeat kinase 2)
- C2cd5 (C2 calcium-dependent domain containing 5)
- Pla2g10 (phospholipase A2, group X)
- Rcan1 (regulator of calcineurin 1)
- Crh (corticotropin releasing hormone)
- Tlr2 (toll-like receptor 2)
